Disease: macular degeneration
Species: Xenopus tropicalis
Database: Alliance of Genome Resources disease annotations
Description: A retinal degeneration characterized by gradual deterioration of light-sensing cells in the tissues at the back of the eye and has symptom vision loss.
Identifier: DOID:4448
Synonyms: macular degeneration of retina; macular degenerations; macular dystrophies; macular dystrophy; MACULAR DYSTROPHY WITH OR WITHOUT CONE DYSFUNCTION; MACULAR DYSTROPHY WITH OR WITHOUT EXTRAOCULAR FEATURES
Parent terms: is a retinal degeneration; is a Diseases of the Aged
Child terms with annotated genes: occult macular dystrophy (1); vitelliform macular dystrophy (6); bestrophinopathy (1); patterned macular dystrophy (5); retinitis pigmentosa 91 (2); retinal macular dystrophy (4); Sorsby's fundus dystrophy (1); congenital hypotrichosis with juvenile macular dystrophy (1); ectodermal dysplasia, ectrodactyly, and macular dystrophy syndrome (1); Kuhnt-Junius degeneration (41); degeneration of macula and posterior pole (68); macular retinal edema (12); X-Linked Macular Dystrophy (1)
Evidence codes: IEA electronic annotation

Associated genes (60):
- apoe (apolipoprotein E): implicated via orthology, IEA based on APOE (Hsa)
- mmp9.2 (matrix metallopeptidase 9 gene 2): marker via orthology, IEA based on MMP9 (Hsa)
- htra1 (htra serine peptidase 1): implicated via orthology, IEA based on HTRA1 (Hsa)
- apcs.3 (amyloid P component, serum gene 1): implicated via orthology, IEA based on CRP (Hsa) | marker via orthology, IEA based on CRP (Hsa)
- crp.2 (C-reactive protein, pentraxin-related, gene 2): implicated via orthology, IEA based on CRP (Hsa) | marker via orthology, IEA based on CRP (Hsa)
- cd36l (CD36 molecule (thrombospondin receptor)-like): implicated via orthology, IEA based on Cd36 (Rno)
- hspa8 (heat shock protein family A (Hsp70) member 8): marker via orthology, IEA based on HSPA8 (Hsa)
- prom1 (prominin 1): implicated via orthology, IEA based on PROM1 (Hsa)
- c3 (complement C3): implicated via orthology, IEA based on C3 (Hsa)
- sod1 (superoxide dismutase 1): marker via orthology, IEA based on SOD1 (Hsa)
- LOC100492966 (A.superbus venom factor 1): implicated via orthology, IEA based on C3 (Hsa)
- cryab (crystallin alpha B): marker via orthology, IEA based on Cryab (Rno)
- ercc6 (excision repair cross-complementation group 6): marker via orthology, IEA based on ERCC6 (Hsa)
- LOC100497496 (coagulation factor XIII B chain): implicated via orthology, IEA based on CFH (Hsa)
- nfe2l2 (NFE2 like bZIP transcription factor 2): implicated via orthology, IEA based on NFE2L2 (Hsa)
- sirt1 (sirtuin 1): marker via orthology, IEA based on SIRT1 (Hsa)
- best1 (bestrophin 1): implicated via orthology, IEA based on BEST1 (Hsa)
- cfi (complement factor I): implicated via orthology, IEA based on CFI (Hsa)
- gstm1 (glutathione S-transferase mu 1): implicated via orthology, IEA based on GSTM1 (Hsa) | marker via orthology, IEA based on GSTM1 (Hsa), GSTM3 (Hsa)
- cdkn1a (cyclin-dependent kinase inhibitor 1A): marker via orthology, IEA based on CDKN1A (Hsa)
- gsr (glutathione reductase): implicated via orthology, IEA based on GSR (Hsa)
- c2 (complement C2): implicated via orthology, IEA based on C2 (Hsa)
- kdr (kinase insert domain receptor): implicated via orthology, IEA based on KDR (Hsa)
- tra2b (transformer 2 beta homolog): marker via orthology, IEA based on TRA2B (Hsa)
- fas (Fas cell surface death receptor): marker via orthology, IEA based on FAS (Hsa)
- bax (BCL2-associated X protein): marker via orthology, IEA based on BAX (Hsa)
- serpine1 (serpin peptidase inhibitor, clade E (nexin, plasminogen activator inhibitor type 1), member 1): marker via orthology, IEA based on SERPINE1 (Hsa)
- ppargc1a (PPARG coactivator 1 alpha): implicated via orthology, IEA based on PPARGC1A (Hsa)
- nqo1 (NAD(P)H dehydrogenase, quinone 1): implicated via orthology, IEA based on NQO1 (Hsa)
- samd7 (sterile alpha motif domain containing 7): implicated via orthology, IEA based on SAMD7 (Hsa)
- prph2l (peripherin 2 like): implicated via orthology, IEA based on PRPH2 (Hsa)
- cfh (complement factor H): implicated via orthology, IEA based on CFH (Hsa)
- abca4 (ATP binding cassette subfamily A member 4): implicated via orthology, IEA based on ABCA4 (Hsa)
- LOC100497762 (complement C3): implicated via orthology, IEA based on C3 (Hsa)
- cacng3 (calcium channel, voltage-dependent, gamma subunit 3): implicated via orthology, IEA based on CACNG3 (Hsa)
- LOC100491968 (complement C3): implicated via orthology, IEA based on C3 (Hsa)
- ccr2 (chemokine (C-C motif) receptor 2): marker via orthology, IEA based on CCR2 (Hsa)
- LOC100492134 (complement C3): implicated via orthology, IEA based on C3 (Hsa)
- LOC108646250 (complement C3): implicated via orthology, IEA based on C3 (Hsa)
- svep1l (sushi, von Willebrand factor type A, EGF and pentraxin domain containing 1 like): implicated via orthology, IEA based on CFH (Hsa)
- bmp4 (bone morphogenetic protein 4): marker via orthology, IEA based on BMP4 (Hsa)
- htra4 (htra serine peptidase 4): implicated via orthology, IEA based on HTRA1 (Hsa)
- adipor1 (adiponectin receptor 1): implicated via orthology, IEA based on ADIPOR1 (Hsa)
- pon2 (paraoxonase 2): implicated via orthology, IEA based on PON1 (Hsa)
- crp.1 (C-reactive protein, pentraxin-related, gene 1): implicated via orthology, IEA based on CRP (Hsa) | marker via orthology, IEA based on CRP (Hsa)
- apcs.2 (amyloid P component, serum, gene 2): implicated via orthology, IEA based on CRP (Hsa) | marker via orthology, IEA based on CRP (Hsa)
- LOC101734099 (complement C3): implicated via orthology, IEA based on C3 (Hsa)
- cdkn1b (cyclin-dependent kinase inhibitor 1B (p27, Kip1)): marker via orthology, IEA based on CDKN1B (Hsa)
- cfb (complement factor B): implicated via orthology, IEA based on CFB (Hsa)
- eln1 (tropoelastin 1): marker via orthology, IEA based on ELN (Hsa)
- efemp1 (EGF containing fibulin extracellular matrix protein 1): marker via orthology, IEA based on EFEMP1 (Hsa)
- bad (BCL2 associated agonist of cell death): marker via orthology, IEA based on BAD (Hsa)
- mmp2 (matrix metallopeptidase 2): implicated via orthology, IEA based on MMP2 (Hsa)
- srsf10 (serine/arginine-rich splicing factor 10): marker via orthology, IEA based on SRSF10 (Hsa)
- LOC100497914 (complement C3): implicated via orthology, IEA based on C3 (Hsa)
- serpinf1 (serpin peptidase inhibitor, clade F (alpha-2 antiplasmin, pigment epithelium derived factor), member 1): marker via orthology, IEA based on SERPINF1 (Hsa), Serpinf1 (Rno)
- esr1 (estrogen receptor 1): implicated via orthology, IEA based on ESR1 (Hsa)
- ercc2 (excision repair cross-complementation group 2): implicated via orthology, IEA based on ERCC2 (Hsa)
- cd36 (CD36 molecule (CD36 blood group)): implicated via orthology, IEA based on Cd36 (Rno)
- fbn2 (fibrillin 2 (congenital contractural arachnodactyly)): implicated via orthology, IEA based on FBN2 (Hsa)

Further genes annotated to more specific terms (52):
- igf1 (insulin like growth factor 1)
- nos3 (nitric oxide synthase 3)
- pdgfb (platelet derived growth factor subunit B)
- timp2 (TIMP metallopeptidase inhibitor 2)
- clu (clusterin)
- cdh3 (cadherin 3)
- loxl1 (lysyl oxidase like 1)
- impg2 (interphotoreceptor matrix proteoglycan 2)
- igf1r (insulin like growth factor 1 receptor)
- vegfb (vascular endothelial growth factor B)
- rpgr (retinitis pigmentosa GTPase regulator)
- XB990108 (cystatin-like)
- tlr3 (toll like receptor 3)
- tlr2 (toll like receptor 2)
- elovl4 (ELOVL fatty acid elongase 4)
- timp1 (TIMP metallopeptidase inhibitor 1)
- fbln5 (fibulin 5)
- il6 (interleukin 6)
- hif1a (hypoxia inducible factor 1 subunit alpha)
- pdgfrb (platelet-derived growth factor receptor, beta polypeptide)
- fgf2 (fibroblast growth factor 2)
- mapkapk3 (MAPK activated protein kinase 3)
- sod2 (superoxide dismutase 2)
- LOC100490385 (glutathione S-transferase P 1)
- LOC100498318 (cystatin-like)
- kdrl (kinase insert domain receptor like)
- anxa5 (annexin A5)
- timp3 (TIMP metallopeptidase inhibitor 3)
- c9 (complement C9)
- impg1 (interphotoreceptor matrix proteoglycan 1)
- cfhr5 (complement factor H related 5)
- rdh8 (retinol dehydrogenase 8)
- LOC100485927 (toll-like receptor 2 type-2)
- LOC100497957 (coagulation factor XIII B chain)
- epo (erythropoietin)
- rp1l1 (retinitis pigmentosa 1 like 1)
- vldlr (very low density lipoprotein receptor)
- igfbp2 (insulin like growth factor binding protein 2)
- apoh (apolipoprotein H)
- cst8 (cystatin-C)
- prdm13 (PR domain containing 13)
- mthfr (methylenetetrahydrofolate reductase (NAD(P)H))
- apob (apolipoprotein B)
- clec3b (C-type lectin domain family 3 member B)
- hmcn1 (hemicentin 1)
- rax2 (retina and anterior neural fold homeobox 2)
- LOC101730710 (glutathione S-transferase P 1)
- gstt1 (glutathione S-transferase theta 1)
- vegfa (vascular endothelial growth factor A)
- chst6 (carbohydrate (N-acetylglucosamine 6-O) sulfotransferase 6)
- cryba1 (crystallin beta A1)
- ctnna1 (catenin alpha 1)
